Organism: Caenorhabditis elegans
Source: Gene Ontology annotations
Aspect: biological process
Evidence codes: IMP mutant phenotype

Genes annotated directly (1):
- syd-1 (Rho GTPase-activating protein syd-1): involved in, IMP PMID:12379863

GO term: activation of GTPase activity
Any process that initiates the activity of an inactive GTPase through the replacement of GDP by GTP.
Identifier: GO:0090630
Parent terms: is a positive regulation of GTPase activity
